Organism: Homo sapiens
Source: miEAA, miRTarBase mature

microRNAs (1):
- hsa-miR-192-5p

microRNA set: KRT18P8
